Organism: Homo sapiens
Source: Enrichr library IDG Drug Targets 2022
Set type: protein targets of a drug or compound
Resource: https://drugcentral.org/

Genes (14):
ASIC3, PLAU, SLC22A1, ASIC1, SLC9A1, ASIC2, SLC9A5, MAOA, SLC9A2, AOC3, SCNN1B, SCNN1G, SCNN1A, ADORA2A

Gene list: Amiloride
